Organism: Homo sapiens
Source: Gene Ontology annotations
Aspect: biological process
Evidence codes: IBA biological aspect of ancestor; IDA direct assay; IEA electronic annotation; IMP mutant phenotype; ISS sequence or structural similarity

Genes annotated directly (3):
- ACADL (acyl-CoA dehydrogenase long chain): involved in, ISS; IBA
- ACADM (acyl-CoA dehydrogenase medium chain): involved in, IMP PMID:16972171; IEA
- CRAT (carnitine O-acetyltransferase): involved in, IDA PMID:15099582; IDA PMID:23485643; IDA PMID:2351134; IBA

GO term: carnitine metabolic process, CoA-linked
The chemical reactions and pathways involving carnitine, where metabolism is linked to CoA.
Identifier: GO:0019254
Synonyms: carnitine metabolism, CoA-linked
Parent terms: is a carnitine metabolic process
